# NADPH-iron-sulfur [2Fe-2S] protein oxidoreductase activity

Organism: Arabidopsis thaliana
Source: Gene Ontology annotations
Aspect: molecular function
Evidence codes: IEA electronic annotation

Catalysis of the reaction: 2 oxidized [2Fe-2S]-[protein] + NADPH = 2 reduced [2Fe-2S]-[protein] + NADP+ + H+.

Genes annotated directly (1):
- AT3G02280 (Flavodoxin family protein): enables, IEA

Identifier: GO:0160246
Parent terms: is a oxidoreductase activity, acting on iron-sulfur proteins as donors, NAD or NADP as acceptor
